tRNA wobble adenosine to inosine editing
Rattus norvegicus, Gene Ontology annotations

The process in which an adenosine at position 34 of a tRNA is post-transcriptionally converted to inosine. The wobble nucleoside of the tRNA sequence  (position 34) corresponds to the first position of the anticodon.

Identifier: GO:0002100
Parent terms: is a tRNA wobble base modification; is a adenosine to inosine editing
Aspect: biological process
Evidence codes: ISS sequence or structural similarity

Genes annotated directly (1):
- Adat3 (adenosine deaminase, tRNA-specific 3): involved in, ISS
